mitochondrial protein import pathway
Rattus norvegicus, Rat Genome Database Pathway Ontology annotations

Mitochondria are essential organelles that provide most of the ATP fuel for the cell, are the site of several important metabolic pathways and play essential roles in calcium storage, signaling and apoptosis. Of the many proteins involved, only 13 are encoded in the mammalian mitochondrial DNA. The remaining ~99% of mitochondrial proteins are translocated from the cytosol via a complex, multicomponent pathway system. Mitochondria-encoded proteins are translocated from the mitochondrial matrix into the inner mitochondrial membrane by a single system.

Identifier: PW:0001962
Parent terms: is a protein transport pathway; part of mitochondria homeostasis pathway
Child terms with annotated genes: presequence pathway of mitochondrial protein import (24); carrier pathway of mitochondrial protein import (11); intermembrane space assembly pathway of mitochondrial protein import (3); beta-barrel pathway of mitochondrial protein import (15); alpha-helical insertion pathway of mitochondrial protein import (1)
Evidence codes: ISO sequence orthology

Genes annotated directly (7):
- Apoo (apolipoprotein O): contributes to, ISO PMID:23109542
- Apool (apolipoprotein O-like): contributes to, ISO PMID:23109542
- Chchd3 (coiled-coil-helix-coiled-coil-helix domain containing 3): contributes to, ISO PMID:23109542
- Chchd6 (coiled-coil-helix-coiled-coil-helix domain containing 6): contributes to, ISO PMID:23109542
- Immt (inner membrane mitochondrial protein): contributes to, ISO PMID:23109542
- Micos10 (mitochondrial contact site and cristae organizing system subunit 10): contributes to, ISO PMID:23109542
- Oxa1l (OXA1L mitochondrial inner membrane insertase): ISO PMID:25633533

Further genes annotated to more specific terms (36):
Chchd4, Dnajc19, Gfer, Grpel1, Grpel2, Hspa9, Immp1l, Immp2l, Mipep, Mtx1, Mtx2, Pam16, Pmpca, Pmpcb, Romo1, Samm50, Timm10, Timm10b, Timm13, Timm17a, Timm21, Timm22, Timm23, Timm44, Timm50,
Timm8a1, Timm8b, Timm9, Tomm20, Tomm22, Tomm40, Tomm5, Tomm6, Tomm7, Tomm70, Xpnpep3
